PMC9117466-NIHMS1784916-supplement-Supplementary Tables 1 To 7.xlsx-Table 3-Supplementary Table 3 HOXB13-repressed Genes That Were Or Were Not Rescued By G84E In Fig 1A HOXB13
Homo sapiens, Enrichr library Rummagene transcription factors

Study: PMC9117466
Set type: gene sets mined from supplementary tables of open-access papers
Resource: https://rummagene.com/

Genes (138):
- ACAD8 (acyl-CoA dehydrogenase family member 8)
- ACADL (acyl-CoA dehydrogenase long chain)
- ACSL1 (acyl-CoA synthetase long chain family member 1)
- ACSL3 (acyl-CoA synthetase long chain family member 3)
- ACSM1 (acyl-CoA synthetase medium chain family member 1)
- ADCY10 (adenylate cyclase 10)
- AGR2 (anterior gradient 2, protein disulphide isomerase family member)
- AKAP5 (A-kinase anchoring protein 5)
- AKAP6 (A-kinase anchoring protein 6)
- ALDH3B2 (aldehyde dehydrogenase 3 family member B2)
- ALOX12B (arachidonate 12-lipoxygenase, 12R type)
- AMACR (alpha-methylacyl-CoA racemase)
- APOF (apolipoprotein F)
- AQP3 (aquaporin 3 (Gill blood group))
- ASAH1 (N-acylsphingosine amidohydrolase 1)
- ASPH (aspartate beta-hydroxylase)
- ATOH8 (atonal bHLH transcription factor 8)
- AZGP1 (alpha-2-glycoprotein 1, zinc-binding)
- B3GAT1 (beta-1,3-glucuronyltransferase 1)
- BCAS1 (brain enriched myelin associated protein 1)
- BCL6 (BCL6 transcription repressor)
- C1QTNF3 (C1q and TNF related 3)
- CACNA1D (calcium voltage-gated channel subunit alpha1 D)
- CAMKMT (calmodulin-lysine N-methyltransferase)
- CCPG1 (cell cycle progression 1)
- CENPN (centromere protein N)
- CHPT1 (choline phosphotransferase 1)
- CHRM5 (cholinergic receptor muscarinic 5)
- CITED2 (Cbp/p300 interacting transactivator with ED-rich tail 2)
- CPEB3 (cytoplasmic polyadenylation element binding protein 3)
- CRISP3 (cysteine rich secretory protein 3)
- CSGALNACT1 (chondroitin sulfate N-acetylgalactosaminyltransferase 1)
- CYP39A1 (cytochrome P450 family 39 subfamily A member 1)
- CYP4F11 (cytochrome P450 family 4 subfamily F member 11)
- CYP4F12 (cytochrome P450 family 4 subfamily F member 12)
- CYP4F2 (cytochrome P450 family 4 subfamily F member 2)
- DIO3 (iodothyronine deiodinase 3)
- DIXDC1 (DIX domain containing 1)
- DNASE2B (deoxyribonuclease 2 beta)
- EDEM3 (ER degradation enhancing alpha-mannosidase like protein 3)
- EGF (epidermal growth factor)
- ELAPOR1 (endosome-lysosome associated apoptosis and autophagy regulator 1)
- EPS8L1 (EPS8 signaling adaptor L1)
- EVA1B (eva-1 homolog B)
- FAM3B (FAM3 metabolism regulating signaling molecule B)
- FBXO36 (F-box protein 36)
- FLVCR2 (FLVCR choline and putative heme transporter 2)
- FMO5 (flavin containing dimethylaniline monoxygenase 5)
- GADD45G (growth arrest and DNA damage inducible gamma)
- GALNT18 (polypeptide N-acetylgalactosaminyltransferase 18)
- GALNT7 (polypeptide N-acetylgalactosaminyltransferase 7)
- GGT1 (gamma-glutamyltransferase 1)
- GGT2P (gamma-glutamyltransferase 2, pseudogene)
- GGT3P (gamma-glutamyltransferase 3 pseudogene)
- GGTLC1 (gamma-glutamyltransferase light chain 1)
- GGTLC2 (gamma-glutamyltransferase light chain 2)
- GGTLC3 (gamma-glutamyltransferase light chain family member 3)
- GLB1L2 (galactosidase beta 1 like 2)
- GNE (glucosamine (UDP-N-acetyl)-2-epimerase/N-acetylmannosamine kinase)
- GPT2 (glutamic--pyruvic transaminase 2)
- H1-2 (H1.2 linker histone, cluster member)
- H1-4 (H1.4 linker histone, cluster member)
- HBEGF (heparin binding EGF like growth factor)
- HGD (homogentisate 1,2-dioxygenase)
- HMGCS2 (3-hydroxy-3-methylglutaryl-CoA synthase 2)
- HPGD (15-hydroxyprostaglandin dehydrogenase)
- HSD17B2 (hydroxysteroid 17-beta dehydrogenase 2)
- IFIT1 (interferon induced protein with tetratricopeptide repeats 1)
- IFIT1B (interferon induced protein with tetratricopeptide repeats 1B)
- IFIT2 (interferon induced protein with tetratricopeptide repeats 2)
- IQUB (IQ motif and ubiquitin domain containing)
- IYD (iodotyrosine deiodinase)
- JAM3 (junctional adhesion molecule 3)
- LIPH (lipase H)
- LMO7 (LIM domain 7)
- LPXN (leupaxin)
- LRP4 (LDL receptor related protein 4)
- LSMEM1 (leucine rich single-pass membrane protein 1)
- MAB21L3 (mab-21 like 3)
- MCCC2 (methylcrotonyl-CoA carboxylase subunit 2)
- MNMIP1 (manchette microtubule inner protein 1)
- MSMB (microseminoprotein beta)
- MYBPC1 (myosin binding protein C1)
- NCAPD3 (non-SMC condensin II complex subunit D3)
- NEK5 (NIMA related kinase 5)
- NPAS2 (neuronal PAS domain protein 2)
- NUDT8 (nudix hydrolase 8)
- OASL (2'-5'-oligoadenylate synthetase like)
- OTULINL (OTU deubiquitinase with linear linkage specificity like)
- PCDH1 (protocadherin 1)
- PDE4B (phosphodiesterase 4B)
- PDE4D (phosphodiesterase 4D)
- PFKFB2 (6-phosphofructo-2-kinase/fructose-2,6-biphosphatase 2)
- PGM3 (phosphoglucomutase 3)
- PIERCE2 (piercer of microtubule wall 2)
- PLA2G4A (phospholipase A2 group IVA)
- PPM1J (protein phosphatase, Mg2+/Mn2+ dependent 1J)
- PRKAB2 (protein kinase AMP-activated non-catalytic subunit beta 2)
- PRKN (parkin RBR E3 ubiquitin protein ligase)
- PRSS23 (serine protease 23)
- PRUNE2 (prune homolog 2 with BCH domain)
- RAP1GAP (RAP1 GTPase activating protein)
- RHAG (Rh associated glycoprotein)
- RHOU (ras homolog family member U)
- SAT1 (spermidine/spermine N1-acetyltransferase 1)
- SCD (stearoyl-CoA desaturase)
- SGK2 (serum/glucocorticoid regulated kinase 2)
- SGPP1 (sphingosine-1-phosphate phosphatase 1)
- SIDT1 (SID1 transmembrane family member 1)
- SLC16A6 (solute carrier family 16 member 6)
- SLC19A2 (solute carrier family 19 member 2)
- SLC45A2 (solute carrier family 45 member 2)
- SLC4A4 (solute carrier family 4 member 4)
- SPDEF (SAM pointed domain containing ETS transcription factor)
- STEAP4 (STEAP4 metalloreductase)
- TBX10 (T-box transcription factor 10)
- THSD4 (thrombospondin type 1 domain containing 4)
- THYN1 (thymocyte nuclear protein 1)
- TM4SF1 (transmembrane 4 L six family member 1)
- TOB1 (transducer of ERBB2, 1)
- TP53INP2 (tumor protein p53 inducible nuclear protein 2)
- TSC22D1 (TSC22 domain family member 1)
- UGT1A1 (UDP glucuronosyltransferase family 1 member A1)
- UGT1A3 (UDP glucuronosyltransferase family 1 member A3)
- UGT1A4 (UDP glucuronosyltransferase family 1 member A4)
- UGT1A5 (UDP glucuronosyltransferase family 1 member A5)
- UGT2B10 (UDP glucuronosyltransferase family 2 member B10)
- UGT2B11 (UDP glucuronosyltransferase family 2 member B11)
- UGT2B15 (UDP glucuronosyltransferase family 2 member B15)
- UGT2B17 (UDP glucuronosyltransferase family 2 member B17)
- UGT2B28 (UDP glucuronosyltransferase family 2 member B28)
- UGT2B4 (UDP glucuronosyltransferase family 2 member B4)
- UGT2B7 (UDP glucuronosyltransferase family 2 member B7)
- WDR44 (WD repeat domain 44)
- WIPI1 (WD repeat domain, phosphoinositide interacting 1)
- XBP1 (X-box binding protein 1)
- XDH (xanthine dehydrogenase)
- ZFP36 (ZFP36 zinc finger CCCH-type)
